Relations of Homo sapiens C11orf71 in MSigDB transcription factor motif sets, through Pathway Commons

C11orf71 has its expression controlled by HIF1A.